Organism: Rattus norvegicus
Source: miEAA, GO Annotations indirect mature

microRNAs (2):
rno-miR-350, rno-miR-24-3p

microRNA set: positive regulation of myoblast fusion (GO:1901741)
